Relations of Homo sapiens HHATL in curated interaction databases, through Pathway Commons

HHATL interacts with ACOT1 (BioGRID) [PMID 33961781]; ADRA1A (IntAct/BioGRID) [PMID 28298427]; AGTR1 (IntAct/BioGRID) [PMID 28298427]; AMIGO1 (IntAct/BioGRID) [PMID 32296183]; BDKRB1 (IntAct/BioGRID) [PMID 28298427]; C4orf3 (IntAct/BioGRID) [PMID 32296183]; CACNA1A (IntAct/BioGRID) [PMID 21078624]; CISD2 (IntAct/BioGRID) [PMID 32296183]; CPLX4 (IntAct/BioGRID) [PMID 32296183]; CXCL16 (BioGRID) [PMID 32296183]; ERGIC3 (IntAct/BioGRID) [PMID 32296183]; FAM209A (IntAct/BioGRID) [PMID 32296183]; FKBP7 (IntAct/BioGRID) [PMID 32296183]; FNDC9 (IntAct/BioGRID) [PMID 32296183]; GPR152 (IntAct/BioGRID) [PMID 32296183]; GPX8 (IntAct/BioGRID) [PMID 32296183]; MILR1 (IntAct/BioGRID) [PMID 32296183]; MUC1 (IntAct/BioGRID) [PMID 32296183]; PVR (IntAct/BioGRID) [PMID 32296183]; SUSD3 (IntAct/BioGRID) [PMID 32296183]; TMX2 (IntAct/BioGRID) [PMID 32296183].